# choreatic disease

Organism: Mus musculus
Source: Alliance of Genome Resources disease annotations
Evidence codes: IEA electronic annotation

A movement disease characterized by brief, semi-directed, irregular movements that not repetitive or rhythmic, but appear to flow from one muscle to the next.

Associated genes (7):
- H2-Eb2 (histocompatibility 2, class II antigen E beta2): implicated via orthology, IEA based on HLA-DRB1 (Hsa)
- Vps13a (vacuolar protein sorting 13A): implicated via orthology, IEA based on VPS13A (Hsa)
- Gpr88 (G-protein coupled receptor 88): implicated via orthology, IEA based on GPR88 (Hsa)
- H2-Eb1 (histocompatibility 2, class II antigen E beta): implicated via orthology, IEA based on HLA-DRB1 (Hsa)
- Nkx2-1 (NK2 homeobox 1): implicated via orthology, IEA based on NKX2-1 (Hsa)
- H2-Ab1 (histocompatibility 2, class II antigen A, beta 1): implicated via orthology, IEA based on HLA-DQB1 (Hsa)
- H2-Aa (histocompatibility 2, class II antigen A, alpha): implicated via orthology, IEA based on HLA-DQA1 (Hsa)

Further genes annotated to more specific terms (142):
Nfe2l2, Pacsin1, Wipi1, Capn3, Fasl, Hspa1l, Atf2, Vdac2, Psmb9, Casp8, Ybx2, Il6, Dnajb5, Hspa2, Sin3a, Mmp9, Dnajb14, Bdnf, Zdhhc13, Abat, Casp9, Git1, Agtr1a, Pls3, Ctsh,
Mbp, Cycs, Polg2, Slc18a3, Creb1, Slc1a2, Itpr1, Pacsin3, Capn9, Hspa4l, E2f1, Lep, Wipi2, Elk1, Hspa4, Hap1, Apoa4, Gsr, Capn11, Hspa1b, Capn1, Gja1, Hsph1, Glul, F2,
Capn12, Map3k5, Mtnr1a, Map2, Ncor1, Casp3, Prnp, Neat1, Ptgs2, Trip10, Ache, Bax, Prkaa1, Pnkd, Qprt, Cnr2, Capn8, Timp2, Nrf1, Haao, Ucp2, Optn, Syne3, Hspa8, Setdb1,
Dnajb1, Crebbp, Gss, Opa3, Il6ra, Grin2a, Prkn, Vdac3, mt-Co2, mt-Nd3, Dnajb12, Srsf6, Ppp1r9a, Hnmt, Tug1, Gpx6, Grik2, Vdac1, Dusp1, Pls1, Ppargc1a, Bcl2, Bche, Pcp4, Kdm5c,
Grin2b, Fas, Igf1, Kcnma1, Mfn2, Cntf, Lcp1, Htt, Rrs1, Atf1, Foxp1, Tbp, Zdhhc17, Pacsin2, Ppp1r1b, Nog, Npy2r, Xk, Agtr1b, Capn2, Hpca, Ngfr, Meg3, Tfam, Dnajb4,
Jph3, Gpx1, Kcnu1, Crem, Drd1, Eif2ak2, Pde9a, Ppard, Npy, Sirt1, Vps13c, Parp1, Mfn1, Hsf1, Fkbp2, Ybx1, Cat

Identifier: DOID:12859
Synonyms: BCH; benign hereditary chorea; benign hereditary choreas; BHC; Chorea; Chorea Disorder
Parent terms: is a movement disease; is a Dyskinesias
Child terms with annotated genes: neuroacanthocytosis (3); paroxysmal nonkinesigenic dyskinesia 3 (2); mitochondrial DNA depletion syndrome 16B (1); paroxysmal nonkinesigenic dyskinesia 1 (1); Huntington's disease-like 2 (1); 3-methylglutaconic aciduria type 3 (1); Huntington's disease (134)
